# negative regulation of lymphocyte proliferation (GO:0050672)

Organism: Homo sapiens
Source: miEAA, GO Annotations indirect mature

microRNAs (48):
hsa-miR-3689d, hsa-miR-8061, hsa-miR-4760-5p, hsa-miR-221-3p, hsa-miR-122b-3p, hsa-miR-6894-5p, hsa-miR-3662, hsa-miR-92a-3p, hsa-miR-128-3p, hsa-miR-7154-3p, hsa-miR-7847-3p, hsa-miR-6808-5p, hsa-miR-145-5p, hsa-miR-136-3p, hsa-miR-1207-5p, hsa-miR-376a-5p, hsa-miR-1271-3p, hsa-miR-455-5p, hsa-miR-6851-5p, hsa-miR-1252-3p, hsa-miR-32-5p, hsa-miR-6754-5p, hsa-miR-92b-3p, hsa-miR-4763-3p, hsa-miR-320e,
hsa-miR-4270, hsa-miR-505-3p, hsa-miR-363-3p, hsa-miR-367-3p, hsa-miR-766-5p, hsa-miR-550b-2-5p, hsa-miR-212-3p, hsa-miR-6893-5p, hsa-miR-7844-5p, hsa-miR-539-5p, hsa-miR-339-5p, hsa-miR-940, hsa-miR-550a-3-5p, hsa-miR-21-3p, hsa-miR-4441, hsa-miR-4698, hsa-miR-7854-3p, hsa-miR-197-3p, hsa-miR-765, hsa-miR-148b-3p, hsa-miR-550a-5p, hsa-miR-25-3p, hsa-miR-4528
